OV56_OVARY
Homo sapiens, Harmonizome dataset CCLE Cell Line Proteomics

Serous Ovarian Cancer cell line (Cancer Cell Line Encyclopedia)

Link: https://depmap.org/portal/cell_line/OV56_OVARY
Set type: cell line
Association: gene-cell line associations by differential expression of genes across cell lines
Measurement: protein expression by mass spectrometry

Genes (305):
DPYSL4, ETNK1, MYBL2, CDK10, ABHD17A, PPP2CB, AP5M1, YBX2, PCMTD1, ZDHHC8, BPHL, GNG2, TPM4, MTFR2, TOPBP1, BSDC1, SNIP1, FAT3, FYB1, AP5B1, MECOM, KCNAB2, S100PBP, CD63, POLR3K,
CCDC50, TRIP10, DNAJB9, TXNRD3, E4F1, MELTF, TJP3, PLD3, DNAH5, SP6, PPFIBP2, TSPAN4, VPS37C, BLNK, FNTB, DDX5, RNF145, EIPR1, CLDN1, STT3B, HDAC3, TMEM186, RNF181, PAXIP1, IFT70A,
MICALL2, PACC1, RTL8A, POLM, NOP14, LLGL1, PPAT, CSNK1A1, DGKZ, MRPL11, ABRACL, TUSC1, MRPS12, PADI2, HSPD1, PSMA5, YY1, GEMIN2, AFF3, OTULIN, ALG13, PDIA6, MCUR1, PAPSS1, BICRAL,
CHD3, SAP30L, GLUD2, DDRGK1, CACYBP, STON2, CAPN2, ZFYVE1, FERRY3, PSMA7, SPRY2, HSDL2, PSRC1, INIP, ABHD13, TTN, CYTH2, PCOLCE, RPRD2, ZNF446, HSPA5, PTP4A2, OSBPL8, RSRC2, PTS,
DYNLT3, CSRP3, PAK6, NOMO1, FOXP4, CUL9, RFC2, LCP2, PCBP4, CLIC4, NOVA1, FBXW9, TSEN2, PPP5C, ADPRH, DHX30, PTCD3, PHYH, DOK3, CHMP2B, PIR, ITGA4, DCD, SEC31A, NEU1,
CINP, ACTA2, PHF1, CFB, TRAPPC10, NR2F6, SRPX, FAM120C, HLA-F, TRAPPC2L, SYK, NUDT2, YBX3, PDE5A, NEDD8-MDP1, ITPR2, SRCAP, MYO1G, JMJD1C, KRT19, MARCKSL1, DTD1, MARCHF7, DYNLL2, SASH3,
NDUFA13, RBMXL1, RAP1A, XYLB, PUS7, ATP5ME, H3-3A, AARSD1, EIF4EBP2, RGS19, MIMS2, H2AZ2, EFEMP1, APOH, FAT2, COPRS, WDR89, HNRNPH3, PTPN1, EIF4G2, FRYL, PHLDB3, SNAPIN, NECAP1, TMED4,
ARSD, GET3, STOM, PRKDC, MYOF, IRF4, STX7, RBM45, TSR1, TTC17, RNF126, AP1AR, PPP3R2, PIAS3, SPTAN1, COPE, TMCC2, OGA, ZNF597, LYSMD1, LRP1B, UBE2R2, UTP4, ING5, UBE3B,
ARHGEF1, AAMDC, ARB2A, SPTBN1, FER1L4, NUDT12, EIF4EBP1, TARS2, DAB2IP, SOX9, ZFP91, IPO11, DDB2, CPSF7, UBE2K, REL, RAB24, FILIP1L, RAB17, ZFPM1, ATRN, BORCS8, TSPAN14, SLC12A9, OTUD7B,
KIF5C, PREP, DDX12P, UPF1, SKA2, MRPL2, SPC25, LYPLAL1, DCAF16, PLEKHA4, EFHB, HSP90B1, NT5C3B, THBD, PLEC, RHOB, ABCB6, MUC5B, MRPL44, SIRT3, SKI, S100A10, FLCN, MICALL1, MAP4K5,
TOE1, PM20D2, NUFIP2, PPP3CC, EZH2, CCDC137, ELOC, CASKIN1, RAD18, PTPRF, MSN, NME1, PRKD3, CCDC57, EFNA5, GMFB, FGD3, MBD6, ALDH1A1, CDC123, MGME1, BRD9, MTCO2P12, RACGAP1, SDCBP,
TMEM267, SPRED2, CLCN7, PKNOX1, CPSF3, TEAD2, PABPC1, TMEM168, RPS14, TMEM115, LLPH, TXNDC11, FAM234B, FAT4, MOSPD1, ERCC4, CSN2, KRT75, UQCRC2, APOBR, COPG2, KCTD9, MBIP, BIRC6, TOM1L2,
PAK3, PACS1, RPL7, ANKRD13D, SF3A2
